Organism: Arabidopsis thaliana
Source: Gene Ontology annotations
Aspect: biological process
Evidence codes: IBA biological aspect of ancestor; IDA direct assay; IEA electronic annotation; IMP mutant phenotype

Genes annotated directly (10):
- AT2G45870 (Bestrophin-like protein): acts upstream of or within, IDA PMID:26947269 | involved in, IEA
- AT3G18680 (Amino acid kinase family protein): acts upstream of or within positive effect, IMP PMID:19037728
- AT3G61320 (Bestrophin-like protein): acts upstream of or within, IDA PMID:26947269 | involved in, IEA
- AT5G08720 (polyketide cyclase/dehydrase/lipid transporter): involved in, IMP PMID:26307378
- CLC-E (chloride channel E): acts upstream of or within, IMP PMID:26904077
- HDA14 (histone deacetylase 14): involved in, IMP PMID:29061669
- HDA15 (histone deacetylase 15): involved in, IDA PMID:23548744
- PIF3 (phytochrome interacting factor 3): involved in, IDA PMID:23548744
- STN7 (Serine/Threonine kinase domain protein): acts upstream of or within, IMP PMID:15729347 | involved in, IBA; IEA
- STN8 (Protein kinase superfamily protein): involved in, IEA

Further genes annotated to more specific terms (20):
ABI2, AT1G71500, AT4G37230, CYP38, DEG7, DGD1, FAD5, FAD6, FIB, NSI, PDIL1-2, PHYLLO, PSAG, PSBO1, PSBO2, PSBW, PSBY, psbZ, VAR1, VAR2

GO term: regulation of photosynthesis, light reaction
Any process that modulates the frequency, rate or extent of the light-dependent reaction of photosynthesis.
Identifier: GO:0042548
Parent terms: is a regulation of photosynthesis; is a regulation of generation of precursor metabolites and energy
Regulates: regulates photosynthesis, light reaction
Child terms with annotated genes: photosystem II stabilization (8); photosystem I stabilization (3); negative regulation of photosynthesis, light reaction (11); photosynthetic state transition (1)
